# PMC10418609__F8

Organism: Homo sapiens
Source: Harmonizome dataset PFOCR Pathway Figure Associations 2024
Set type: pathway
Association: protein-pathway associations extracted from figures in published literature
Measurement: association by literature curation

Expression of the DBNDD1 signaling pathway in prostate cancer (MetaCore) (Pathway Figure Optical Character Recognition, )

Genes (12):
APC, BAD, CREB1, FGF2, FGFR1, FRAT1, GAB1, GRB2, HTR2A, IRS1, NGF, RAC1

Study: PMC10418609
Link: https://pfocr.wikipathways.org/figures/PMC10418609__F8.html
